# carbohydrate utilization

Organism: Rattus norvegicus
Source: Gene Ontology annotations
Aspect: biological process
Evidence codes: IDA direct assay; IMP mutant phenotype

A series of processes that forms an integrated mechanism by which a cell or an organism detects the depletion of primary carbohydrate sources,usually glucose, and then activates genes to scavenge the last traces of the primary carbohydrate source and to transport and metabolize alternate carbohydrate sources. The utilization process begins when the cell or organism detects carbohydrate levels, includes the activation of genes whose products detect, transport or metabolize carbohydrates, and ends when the carbohydrate is incorporated into the cell or organism's metabolism.

Genes annotated directly (3):
- Slc2a2 (solute carrier family 2 member 2): involved in, IMP PMID:11834736
- Si (sucrase-isomaltase): involved in, IDA PMID:25592016
- Slc5a1 (solute carrier family 5 member 1): involved in, IDA PMID:25592016

Identifier: GO:0009758
Parent terms: is a response to nutrient levels
